Organism: Homo sapiens
Source: Harmonizome dataset GO Biological Process Annotations 2015
Set type: biological process

Genes (19):
- BAX (BCL2 associated X, apoptosis regulator)
- BCL2L11 (BCL2 like 11)
- HRK (harakiri, BCL2 interacting protein)
- PMAIP1 (phorbol-12-myristate-13-acetate-induced protein 1)
- SNX9 (sorting nexin 9)
- CCK (cholecystokinin)
- MMP3 (matrix metallopeptidase 3)
- IDE (insulin degrading enzyme)
- RACK1 (receptor for activated C kinase 1)
- SH3GLB1 (SH3 domain containing GRB2 like, endophilin B1)
- BMF (Bcl2 modifying factor)
- BIK (BCL2 interacting killer)
- MMP1 (matrix metallopeptidase 1)
- MIEF2 (mitochondrial elongation factor 2)
- AIM2 (absent in melanoma 2)
- JCHAIN (joining chain of multimeric IgA and IgM)
- FAS (Fas cell surface death receptor)
- BID (BH3 interacting domain death agonist)
- TP53 (tumor protein p53)

Set: positive regulation of protein oligomerization
Any process that activates or increases the frequency, rate or extent of protein oligomerization. (Gene Ontology, GO_0032461)
Link: http://amigo.geneontology.org/amigo/term/GO:0032461
